Organism: Pseudomonas aeruginosa PAO1
Source: Gene Ontology annotations
Aspect: molecular function
Evidence codes: IBA biological aspect of ancestor; IEA electronic annotation

Genes annotated directly (1):
- glgB: enables, IEA; IBA

GO term: 1,4-alpha-glucan branching enzyme activity
Catalysis of the transfer of a segment of a (1->4)-alpha-D-glucan chain to a primary hydroxyl group in a similar glucan chain.
Identifier: GO:0003844
Synonyms: 1,4-alpha-D-glucan:1,4-alpha-D-glucan 6-alpha-D-(1,4-alpha-D-glucano)-transferase activity; 1,4-glucan-6-(1,4-glucano)-transferase activity
Parent terms: is a hexosyltransferase activity
